TRPM7 (Homo sapiens): relations recorded in curated interaction databases

TRPM7 interacts with AGO2 (BioGRID) [PMID 32414810]; ANPEP (BioGRID) [PMID 34709727]; ARF6 (BioGRID) [PMID 34079125]; ARL15 (IntAct/BioGRID) [PMID 28514442, 33961781, 35844135]; ATP2A1 (BioGRID) [PMID 34079125]; B3GAT1 (BioGRID) [PMID 34079125]; BCAP31 (BioGRID) [PMID 34079125]; C3orf52 (BioGRID) [PMID 33961781]; CA9 (BioGRID) [PMID 28692057]; CANX (IntAct/BioGRID) [PMID 29568061]; CCDC107 (BioGRID) [PMID 33961781]; CD3D (BioGRID) [PMID 33961781]; CDC42 (BioGRID) [PMID 31871319]; CEP135 (BioGRID) [PMID 34079125]; CKAP4 (BioGRID) [PMID 34079125]; CLEC4D (BioGRID) [PMID 34709727]; CLEC4E (BioGRID) [PMID 34709727]; CYP2C9 (BioGRID) [PMID 34079125]; DHFR2 (BioGRID) [PMID 34079125]; DIRAS3 (BioGRID) [PMID 34079125]; DNAJC1 (BioGRID) [PMID 33957083]; DNAJC16 (BioGRID) [PMID 33957083]; EIF2B5 (BioGRID) [PMID 33961781]; ELOVL5 (BioGRID) [PMID 34079125]; EMD (BioGRID) [PMID 34079125].
TRPM7 interacts with ERGIC1 (BioGRID) [PMID 34079125]; ERGIC2 (BioGRID) [PMID 34079125]; FKBP8 (BioGRID) [PMID 32877691]; GJA1 (BioGRID) [PMID 34079125]; GJD3 (BioGRID) [PMID 34079125]; H3-4 (BioGRID) [PMID 14594813]; HDAC1 (IntAct/BioGRID) [PMID 26496610]; HRAS (BioGRID) [PMID 30639242]; HSD17B11 (BioGRID) [PMID 34079125]; HSD3B7 (BioGRID) [PMID 34079125]; INSR (BioGRID) [PMID 35384245]; ITSN1 (IntAct) [PMID 35914814]; KRAS (BioGRID) [PMID 30639242]; KRT18 (BioGRID) [PMID 34079125]; KRT19 (BioGRID) [PMID 34079125]; LAMP1 (IntAct/BioGRID) [PMID 29568061, 34079125]; LAMP2 (BioGRID) [PMID 34079125]; LAMP3 (BioGRID) [PMID 34079125]; LMAN1 (BioGRID) [PMID 34079125]; LNPK (BioGRID) [PMID 34079125]; LRRC59 (BioGRID) [PMID 34079125]; MBP (BioGRID) [PMID 14594813]; MYH10 (IntAct) [PMID 18675813]; MYH14 (IntAct) [PMID 18675813]; MYH9 (IntAct) [PMID 18675813].
TRPM7 interacts with NDC80 (BioGRID) [PMID 34079125]; NEURL4 (IntAct) [PMID 29426014]; NKAIN1 (BioGRID) [PMID 33961781]; NRAS (BioGRID) [PMID 30639242]; NUP155 (BioGRID) [PMID 34079125]; OCLN (BioGRID) [PMID 34079125]; OTULINL (BioGRID) [PMID 31056421]; PANX1 (BioGRID) [PMID 34079125]; PKD2L2 (BioGRID) [PMID 33961781]; PLCB1 (BioGRID) [PMID 11941371]; PLCB2 (BioGRID) [PMID 11941371]; PLCB3 (BioGRID) [PMID 11941371]; PLCG1 (BioGRID) [PMID 11941371]; PNLDC1 (IntAct/BioGRID) [PMID 28514442, 33961781]; PSCA (BioGRID) [PMID 33961781]; PTP4A1 (BioGRID) [PMID 33961781]; PTPN1 (BioGRID) [PMID 32877691]; PXMP2 (BioGRID) [PMID 34079125]; RAB2A (BioGRID) [PMID 34079125]; RAB35 (BioGRID) [PMID 34079125]; RAB5C (BioGRID) [PMID 34079125]; RAB7A (IntAct/BioGRID) [PMID 26496610, 34432599]; RAB9A (BioGRID) [PMID 34079125]; RABEP2 (BioGRID) [PMID 33961781]; RAC1 (BioGRID) [PMID 31871319].
TRPM7 interacts with RAC2 (BioGRID) [PMID 31871319]; RAC3 (BioGRID) [PMID 31871319]; RHBDD1 (BioGRID) [PMID 31177093]; RHOA (BioGRID) [PMID 31871319]; RHOB (BioGRID) [PMID 31871319, 34079125]; RHOC (BioGRID) [PMID 31871319]; RHOD (BioGRID) [PMID 31871319]; RHOF (BioGRID) [PMID 31871319]; RHOG (BioGRID) [PMID 31871319]; RHOH (BioGRID) [PMID 31871319]; RHOJ (BioGRID) [PMID 31871319]; RHOQ (BioGRID) [PMID 31871319]; RHOT2 (BioGRID) [PMID 32877691]; RHOU (BioGRID) [PMID 31871319]; RHOV (BioGRID) [PMID 31871319]; RND1 (BioGRID) [PMID 31871319]; RND2 (BioGRID) [PMID 31871319]; RND3 (BioGRID) [PMID 31871319]; RPL27 (IntAct/BioGRID) [PMID 30021884]; RPN1 (BioGRID) [PMID 32788342, 34079125]; RPN2 (BioGRID) [PMID 34079125]; RYK (BioGRID) [PMID 33961781]; SEC61B (BioGRID) [PMID 34079125]; SEC62 (BioGRID) [PMID 34079125]; SEC63 (BioGRID) [PMID 33957083].
TRPM7 interacts with SFN (IntAct/BioGRID) [PMID 36931259]; SLC25A46 (BioGRID) [PMID 32877691]; SNAP29 (IntAct/BioGRID) [PMID 26186194, 28514442, 33961781]; SSR1 (BioGRID) [PMID 34079125]; ST7 (BioGRID) [PMID 29395067]; STX7 (BioGRID) [PMID 34079125]; SYNE3 (BioGRID) [PMID 34079125]; TCTN3 (IntAct/BioGRID) [PMID 26638075]; TEX28 (IntAct/BioGRID) [PMID 28514442, 33961781]; TEX28P1 (IntAct/BioGRID) [PMID 28514442, 33961781]; TEX28P2 (IntAct/BioGRID) [PMID 28514442, 33961781]; TMPRSS11B (BioGRID) [PMID 34709727]; TMT1A (BioGRID) [PMID 34079125]; TRIM25 (BioGRID) [PMID 29117863]; TTYH1 (BioGRID) [PMID 33961781]; VAPA (IntAct/BioGRID) [PMID 26496610]; YWHAB (IntAct/BioGRID) [PMID 36931259]; YWHAE (IntAct/BioGRID) [PMID 36931259]; YWHAG (IntAct/BioGRID) [PMID 36931259]; YWHAH (IntAct/BioGRID) [PMID 36931259]; YWHAQ (IntAct/BioGRID) [PMID 36931259]; YWHAZ (IntAct/BioGRID) [PMID 36931259]; ZACN (IntAct/BioGRID) [PMID 26186194, 28514442, 33961781]; ZNF585A (BioGRID) [PMID 26496610].
TRPM7 is in a complex with TRPM6 (CORUM) [PMID 14976260].